SUIT2 PANCREAS TenPx30
Homo sapiens, Enrichr library CCLE Proteomics 2020

Set type: proteins with high abundance in a cell line or tissue by mass spectrometry
Resource: https://portals.broadinstitute.org/ccle

Genes (483):
AACS, ABCB11, ABCC3, ABCC8, ABLIM1, ACAD10, ACBD5, ACSM3, ADGRF1, ADH1C, ADIRF, AFAP1L2, AGFG2, AGO2, AGPAT2, AHNAK2, AIFM2, AKAP13, AKR1C3, ALDH1L2, ALDH2, ALDH3B1, ALOX5, ALPP, AMIGO2,
ANO6, ANPEP, ANXA11, ANXA2, ANXA4, AP3B1, APPL2, ARHGAP12, ARHGAP26, ARHGAP27, ARHGAP42, ARHGEF12, ARRB1, ARSL, ASL, ATE1, ATM, ATP1B1, ATP9A, ATP9B, AVL9, B2M, B4GALT5, BAD, BAIAP2L1,
BCL2L1, BCR, BICC1, BMP4, C19orf33, C1orf226, C8orf76, CA12, CACFD1, CALML4, CAMSAP3, CAPG, CAPN5, CAPRIN2, CAVIN2, CBR1, CBX7, CCPG1, CD55, CD63, CDC42BPA, CDC42BPB, CDH17, CDHR5, CEACAM1,
CEACAM5, CEACAM6, CERK, CFTR, CHKA, CHMP4C, CLIP4, CLMP, COA3, COA5, CORO1B, COTL1, COX14, CPEB2, CPT1A, CREBRF, CRYZ, CS, CSNK1D, CST1, CST4, CTDSP2, CTSA, CTTNBP2, CYB5B,
CYP2S1, CYP4F12, CYSTM1, CYTH2, DAB2IP, DALRD3, DCAF8L2, DENND6A, DGKA, DGKQ, DHRS3, DIAPH2, DKK1, DMTN, DOCK5, DPEP1, DPH1, DPP3, DPP4, DPY19L1, DPYD, DYNC1I1, DYNLT3, DYSF, EDAR,
EEPD1, EFCAB7, EFNB1, EHBP1, EHBP1L1, EHHADH, EIF5A2, ELFN2, ELMO2, EML4, ENTPD5, EPB41L1, EPS8, EPS8L3, ESYT1, ETV1, EVA1B, FAM120A, FAM89B, FBP1, FBP2, FBXL2, FCGBP, FCHO2, FGD1,
FGD4, FHL2, FLOT2, FOLH1, FRMD8, FUNDC1, GALNT5, GBP2, GCNT3, GDA, GGT1, GLIPR1, GLS2, GNA11, GNAI1, GNG4, GOLM1, GPRC5A, GUF1, H2AB2, hCG 1988162, HERC4, HEXD, HFE, HGSNAT,
HKDC1, HLA-DMA, HLA-DMB, HMGCS2, HNF1A, HNMT, HOXA13, HOXB13, HOXB7, HSD17B11, HSD17B2, HSPA12A, IDS, IFI27L2, IGF2, IGFBP1, IL13RA1, IL17RA, IL18, INAVA, INPP1, INPP4B, IRAK3, IRS2, ITFG2,
ITGA3, ITGA6, ITGA8, ITGB4, ITGB8, ITPRID2, KAT2A, KCNN4, KCTD21, KIAA1549L, KIF21A, KIF3B, KIF3C, KIF5B, KITLG, KLF5, LAIR1, LGALS2, LGALS3, LGALS4, LGALS9, LGMN, LIMA1, LMO7, LPCAT4,
LPGAT1, LRRC53, LRRC75A, LURAP1L, MAP3K5, MAP3K9, MCCC2, MCM8, MCUB, ME3, MGARP, MGAT4B, MGLL, MIDN, MIPOL1, MISP, MMP2, MOSPD3, MRFAP1, MRPL35, MRPL47, MSLN, MT-CO1, MT-ND2, MT-ND3,
MTAP, MTARC2, MTCP1, MTMR1, MUC13, MVP, MYO6, MYO9A, MYOF, NAA11, NAB1, NADSYN1, NAXD, NBPF1, NDRG2, NDUFA6, NDUFA9, NDUFB7, NEMP1, NHERF2, NHS, NIBAN2, NKX3-1, NNMT, NPEPL1,
NPEPPS, NPNT, NPR2, NT5C, NT5C3A, NUDT4, OCRL, OPLAH, OPTN, OSMR, PALMD, PAPSS2, PARP4, PCCA, PCDH1, PCDH19, PCDH7, PCDHB11, PCDHGB7, PCMTD2, PCSK6, PCYT1A, PCYT1B, PDLIM5, PECR,
PEG3, PENK, PEX11B, PGM1, PGPEP1, PHLDB1, PI4KA, PIGO, PIK3R3, PIP4K2C, PITPNM1, PKN2, PKP2, PLAAT3, PLBD1, PLCD3, PLEC, PLEKHA1, PLEKHA5, PLEKHA6, PLPP1, PLPP2, PLS1, PLXNB1, PNPLA4,
POC1B-GALNT4, POF1B, PPP1R1B, PRKAA1, PRKAB1, PRKAG1, PRKAG2, PRKCG, PRKCQ, PRKX, PRXL2B, PTP4A2, PYGB, PYGM, RAB22A, RAB4A, RAB6C, RAB9A, RAPGEF1, RASSF6, RBMS2, RBMY1B, RBP1, RBPMS, REPS2,
RHBDF1, RICTOR, RIPK2, RMDN2, RNF17, RO60, ROBO2, RRAGC, S100A10, S100A11, S100A6, SBF1, SCAMP4, SCIN, SELENOO, SEPSECS, SERAC1, SERPINB5, SERPINB9, SFI1, SFT2D1, SGSM1, SH3BP2, SHB, SLC14A1,
SLC15A1, SLC15A4, SLC18B1, SLC1A1, SLC25A20, SLC25A24, SLC26A6, SLC2A6, SLC35F5, SLC35F6, SLC35G2, SLC38A7, SLC7A6, SLC9D1, SLK, SMAD3, SMPDL3A, SNRK, SNX4, SNX7, SOS2, SOWAHB, SP7, SPATS2L, SPON2,
SPR, SPRTN, SPTBN1, SPTBN4, SRGAP1, STAT6, STING1, SULT1C2, SUMO1, SUOX, SURF1, SYNE1, TAF11, TANK, TBCK, TBK1, TBXAS1, TCIRG1, TEN1, TEX11, TGFBR2, TK2, TKT, TLE2, TLR3,
TMBIM1, TMEM106B, TMEM127, TMEM184B, TMLHE, TMT1B, TMTC4, TNFAIP2, TNFSF15, TNK2, TNS3, TOB1, TOR4A, TOX2, TPD52L1, TRIM25, TRIM36, TRIM63, TRIQK, TSFM, TSPAN1, TSPAN15, TSPAN3, TSPAN31, TSPAN8,
TTC12, TTC28, TTC38, TTC7A, TUFT1, UACA, UGT1A1, UGT1A10, UGT1A3, UNC93B1, UQCC1, USP35, UTP14C, VCAN, VCF1, VCL, VDAC1, VDAC3, VMP1, VNN1, VPS13C, VPS35, VSIG10, WASHC4, WASHC5,
WIPF2, WIPF3, ZBTB20, ZC2HC1A, ZFP36, ZIC2, ZNF711, ZSWIM8
